Pathway: Bone morphogenetic proteins signaling pathway
Species: Mus musculus
Database: Rat Genome Database Pathway Ontology annotations
Description: The bone morphogenetic proteins (BMP) are related to TGF-beta and activins and are members of the TGF-beta superfamily. The BMP signaling pathway plays important roles in induction and patterning of the mesoderm. BMP pathway cross-talks to other pathways such as TGF-beta, Wnt, MAPK, Notch, JAK-STAT and others.
Identifier: PW:0000330
Parent terms: is a transforming growth factor-beta superfamily mediated signaling pathway; is a signaling pathway pertinent to development
Evidence codes: IDA direct assay; IMP mutant phenotype; ISO sequence orthology

Genes annotated directly (7):
- Bmp2 (bone morphogenetic protein 2): ISO from PID; ISO PMID:16361357
- Bmp4 (bone morphogenetic protein 4): IDA PMID:18985159; ISO from PID
- Bmpr2 (bone morphogenetic protein receptor type 2): ISO from PID; ISO PMID:16361357
- Slc39a13 (solute carrier family 39 (metal ion transporter), member 13): IMP PMID:18985159
- Smad1 (SMAD family member 1): IDA PMID:18985159; ISO from PID; ISO PMID:16361357
- Smad5 (SMAD family member 5): IDA PMID:18985159; ISO from PID; ISO PMID:16361357
- Smad9 (SMAD family member 9): ISO from PID; ISO PMID:16361357

Genes annotated directly: ISO from PID (36):
Mapk1, Smurf2, Bmp7, Ppp1ca, Bambi, Chrd, Cer1, Map3k7, Ppp1r15a, Ctdspl, Nog, Rgma, Smurf1, Ski, Sostdc1, Smad4, Nup214, Bmp6, Hjv, Ctdsp1, Gsk3b, Ahsg, Zfyve16, Ppm1a, Rgmb,
Ctdsp2, Xiap, Chrdl1, Fst, Smad6, Tab2, Bmpr1a, Grem1, Smad7, Bmpr1b, Tab1
